Organism: Nakaseomyces glabratus CBS 138
Source: Gene Ontology annotations
Aspect: cellular component
Evidence codes: IEA electronic annotation

Genes annotated directly (1):
- CAGL0K07700g: part of, IEA

GO term: prefoldin complex
A multisubunit chaperone that is capable of delivering unfolded proteins to cytosolic chaperonin, which it acts as a cofactor for. In humans, the complex is a heterohexamer of two PFD-alpha and four PFD-beta type subunits. In Saccharomyces cerevisiae, it also acts in the nucleus to regulate the rate of elongation by RNA polymerase II via a direct effect on histone dynamics.
Identifier: GO:0016272
Parent terms: is a protein-containing complex
